Fc receptor mediated inhibitory signaling pathway (GO:0002774)
Homo sapiens, miEAA, GO Annotations indirect mature

microRNAs (88):
- hsa-let-7a-5p
- hsa-let-7b-5p
- hsa-let-7c-5p
- hsa-let-7d-5p
- hsa-let-7e-5p
- hsa-let-7f-5p
- hsa-let-7g-5p
- hsa-let-7i-5p
- hsa-miR-1-3p
- hsa-miR-10b-3p
- hsa-miR-122-5p
- hsa-miR-124-3p
- hsa-miR-1252-3p
- hsa-miR-1304-3p
- hsa-miR-138-1-3p
- hsa-miR-143-3p
- hsa-miR-143-5p
- hsa-miR-146a-3p
- hsa-miR-148b-3p
- hsa-miR-187-5p
- hsa-miR-190a-3p
- hsa-miR-205-5p
- hsa-miR-221-3p
- hsa-miR-222-3p
- hsa-miR-29a-5p
- hsa-miR-301a-5p
- hsa-miR-301b-5p
- hsa-miR-3122
- hsa-miR-3135b
- hsa-miR-3148
- hsa-miR-3191-5p
- hsa-miR-32-3p
- hsa-miR-329-3p
- hsa-miR-335-3p
- hsa-miR-335-5p
- hsa-miR-362-3p
- hsa-miR-3652
- hsa-miR-3662
- hsa-miR-3685
- hsa-miR-377-3p
- hsa-miR-384
- hsa-miR-3913-5p
- hsa-miR-3920
- hsa-miR-3921
- hsa-miR-3941
- hsa-miR-4278
- hsa-miR-4330
- hsa-miR-4430
- hsa-miR-4458
- hsa-miR-4500
- hsa-miR-450a-1-3p
- hsa-miR-4639-3p
- hsa-miR-4643
- hsa-miR-4653-5p
- hsa-miR-466
- hsa-miR-4668-5p
- hsa-miR-4708-5p
- hsa-miR-4716-3p
- hsa-miR-4731-3p
- hsa-miR-4770
- hsa-miR-4775
- hsa-miR-4789-3p
- hsa-miR-4789-5p
- hsa-miR-4801
- hsa-miR-5011-5p
- hsa-miR-504-3p
- hsa-miR-548c-3p
- hsa-miR-548v
- hsa-miR-5571-3p
- hsa-miR-564
- hsa-miR-5693
- hsa-miR-5698
- hsa-miR-5702
- hsa-miR-603
- hsa-miR-6088
- hsa-miR-625-5p
- hsa-miR-628-5p
- hsa-miR-6499-3p
- hsa-miR-6513-5p
- hsa-miR-6732-5p
- hsa-miR-6794-3p
- hsa-miR-6794-5p
- hsa-miR-6805-5p
- hsa-miR-7975
- hsa-miR-8485
- hsa-miR-891a-3p
- hsa-miR-937-5p
- hsa-miR-98-5p
